# Horizontal cells, Retina

Organism: Macaca fascicularis
Source: singleCellBase
Tissue: Retina

Markers, PMID 30712875 (4):
CALB1 LHX1 ONECUT1 ONECUT2

Papers: Molecular Classification and Comparative Taxonomics of Foveal and Peripheral Cells in Primate Retina
